PMC4388387-pone.0122333.s005.xlsx-270 WTG up-Schwartz Et Al 2003
Homo sapiens, Enrichr library Rummagene signatures

Study: PMC4388387
Set type: gene sets mined from supplementary tables of open-access papers
Resource: https://rummagene.com/

Labelled up (84):
- LMO2 (LIM domain only 2)
- ECM1 (extracellular matrix protein 1)
- GPX2 (glutathione peroxidase 2)
- BCL2 (BCL2 apoptosis regulator)
- PSG6 (pregnancy specific beta-1-glycoprotein 6)
- INHBB (inhibin subunit beta B)
- PSG9 (pregnancy specific beta-1-glycoprotein 9)
- MMP2 (matrix metallopeptidase 2)
- PLS3 (plastin 3)
- ALDH3A2 (aldehyde dehydrogenase 3 family member A2)
- DEFA5 (defensin alpha 5)
- SAA2 (serum amyloid A2)
- HTRA1 (HtrA serine peptidase 1)
- PSG7 (pregnancy specific beta-1-glycoprotein 7)
- ADGRG2 (adhesion G protein-coupled receptor G2)
- SEMA3C (semaphorin 3C)
- IFITM3 (interferon induced transmembrane protein 3)
- EPHB3 (EPH receptor B3)
- CEACAM7 (CEA cell adhesion molecule 7)
- IL1R1 (interleukin 1 receptor type 1)
- PTCH1 (patched 1)
- SLC26A2 (solute carrier family 26 member 2)
- SERPINA1 (serpin family A member 1)
- CCND1 (cyclin D1)
- CEACAM5 (CEA cell adhesion molecule 5)
- ARL4A (ARF like GTPase 4A)
- PSG1 (pregnancy specific beta-1-glycoprotein 1)
- CNN2 (calponin 2)
- ENTREP1 (endosomal transmembrane epsin interactor 1)
- PSG8 (pregnancy specific beta-1-glycoprotein 8)
- SPAG11B (sperm associated antigen 11B)
- ALDH1A1 (aldehyde dehydrogenase 1 family member A1)
- TSPAN8 (tetraspanin 8)
- FGF9 (fibroblast growth factor 9)
- DBH (dopamine beta-hydroxylase)
- GAD1 (glutamate decarboxylase 1)
- SLC1A5 (solute carrier family 1 member 5)
- CEACAM1 (CEA cell adhesion molecule 1)
- MSX2 (msh homeobox 2)
- MUC6 (mucin 6, oligomeric mucus/gel-forming (gene/pseudogene))
- SERPINA3 (serpin family A member 3)
- ID3 (inhibitor of DNA binding 3)
- QPCT (glutaminyl-peptide cyclotransferase)
- SCGB2A1 (secretoglobin family 2A member 1)
- PCCA (propionyl-CoA carboxylase subunit alpha)
- DDX17 (DEAD-box helicase 17)
- LGALS3 (galectin 3)
- IHH (Indian hedgehog signaling molecule)
- UGCG (UDP-glucose ceramide glucosyltransferase)
- RCN1 (reticulocalbin 1)
- DIO2 (iodothyronine deiodinase 2)
- IDO1 (indoleamine 2,3-dioxygenase 1)
- IRS1 (insulin receptor substrate 1)
- CTNNA2 (catenin alpha 2)
- PSG3 (pregnancy specific beta-1-glycoprotein 3)
- SCGB2A2 (secretoglobin family 2A member 2)
- EDN3 (endothelin 3)
- CRAT (carnitine O-acetyltransferase)
- TOB2 (transducer of ERBB2, 2)
- MME (membrane metalloendopeptidase)
- SPAG11A (sperm associated antigen 11A)
- DPEP1 (dipeptidase 1)
- SAA1 (serum amyloid A1)
- CEACAM6 (CEA cell adhesion molecule 6)
- PSG4 (pregnancy specific beta-1-glycoprotein 4)
- SERPINA5 (serpin family A member 5)
- F13A1 (coagulation factor XIII A chain)
- BAMBI (BMP and activin membrane bound inhibitor)
- ITGA1 (integrin subunit alpha 1)
- BMP4 (bone morphogenetic protein 4)
- CTNND2 (catenin delta 2)
- KLK1 (kallikrein 1)
- CYP24A1 (cytochrome P450 family 24 subfamily A member 1)
- MMP7 (matrix metallopeptidase 7)
- IFITM1 (interferon induced transmembrane protein 1)
- SLC6A2 (solute carrier family 6 member 2)
- KRT5 (keratin 5)
- PCSK6 (proprotein convertase subtilisin/kexin type 6)
- TSC22D1 (TSC22 domain family member 1)
- APOD (apolipoprotein D)
- HSD17B2 (hydroxysteroid 17-beta dehydrogenase 2)
- CD44 (CD44 molecule (IN blood group))
- AKAP13 (A-kinase anchoring protein 13)
- SFN (stratifin)
